Disease: Hypoplasia of the brainstem
Species: Homo sapiens
Database: DisGeNET, all sources
UMLS: C1842688
Class: Finding

Score 0.1 to 0.3 (55):
COL3A1, DYNC1I2, FKTN, FH, KIF2A, LAMB1, MYH3, NFIX, PAFAH1B1, CHMP1A, PPP2CA, RAC1, VLDLR, TUBA1A, USP9X, LARGE1, ADGRG1, TUBB3, POMT1, B4GAT1, CIT, TREX1, MAST1, RPGRIP1L, MACF1,
KIFBP, DIMT1, PCLO, GMPPB, POMT2, TMEM216, TUBA8, NDE1, CEP55, POMGNT1, FLVCR2, INPP5E, PIEZO2, FKRP, CSPP1, COASY, TSEN2, ATRIP, BLTP1, POMK, MFSD2A, WDR73, TOE1, TMTC3, ASXL1,
FCSK, TUBB, TSEN54, MYMK, CRPPA
